# heart formation (GO:0060914)

Organism: Mus musculus
Source: miEAA, GO Annotations indirect mature

microRNAs (13):
- mmu-miR-362-5p
- mmu-miR-1903
- mmu-miR-324-3p
- mmu-miR-27a-3p
- mmu-miR-122-5p
- mmu-miR-207
- mmu-miR-503-5p
- mmu-let-7b-5p
- mmu-miR-15a-5p
- mmu-miR-1197-3p
- mmu-miR-26a-5p
- mmu-miR-340-5p
- mmu-miR-17-5p
